# neuromuscular synaptic transmission (GO:0007274)

Organism: Mus musculus
Source: miEAA, GO Annotations indirect mature

microRNAs (79):
mmu-miR-105, mmu-miR-1187, mmu-miR-122-5p, mmu-miR-129-1-3p, mmu-miR-129-2-3p, mmu-miR-136-5p, mmu-miR-139-5p, mmu-miR-141-3p, mmu-miR-149-5p, mmu-miR-150-5p, mmu-miR-15a-5p, mmu-miR-17-5p, mmu-miR-1894-5p, mmu-miR-1896, mmu-miR-194-5p, mmu-miR-1971, mmu-miR-1981-5p, mmu-miR-19b-3p, mmu-miR-200a-3p, mmu-miR-223-3p, mmu-miR-24-3p, mmu-miR-291a-3p, mmu-miR-294-3p, mmu-miR-295-3p, mmu-miR-297a-5p,
mmu-miR-301b-3p, mmu-miR-302a-3p, mmu-miR-302b-3p, mmu-miR-302d-3p, mmu-miR-3064-5p, mmu-miR-3082-5p, mmu-miR-3083-5p, mmu-miR-3085-3p, mmu-miR-3089-5p, mmu-miR-3090-3p, mmu-miR-30e-5p, mmu-miR-3106-5p, mmu-miR-3110-5p, mmu-miR-324-3p, mmu-miR-329-3p, mmu-miR-340-5p, mmu-miR-344d-3p, mmu-miR-344e-3p, mmu-miR-3473b, mmu-miR-3473c, mmu-miR-3473d, mmu-miR-3475-3p, mmu-miR-362-3p, mmu-miR-362-5p, mmu-miR-3961,
mmu-miR-410-3p, mmu-miR-466a-5p, mmu-miR-466e-5p, mmu-miR-466f-3p, mmu-miR-466h-5p, mmu-miR-466i-3p, mmu-miR-466j, mmu-miR-466m-3p, mmu-miR-466m-5p, mmu-miR-466n-5p, mmu-miR-466o-3p, mmu-miR-466p-5p, mmu-miR-467f, mmu-miR-493-3p, mmu-miR-496a-3p, mmu-miR-509-5p, mmu-miR-5114, mmu-miR-5125, mmu-miR-5127, mmu-miR-5133, mmu-miR-541-5p, mmu-miR-546, mmu-miR-669f-3p, mmu-miR-669m-5p, mmu-miR-674-5p,
mmu-miR-706, mmu-miR-758-3p, mmu-miR-7b-5p, mmu-miR-9-5p
